Organism: Homo sapiens
Source: CellMarker 2.0
Tissue: Eye
Condition: normal

Marker genes (2):
- ARR3 (arrestin 3): experiment (PMID 31848347, 34584087)
- PDE5H: experiment (PMID 34584087)

Cell type: Cone cell, Eye
Cell Ontology: CL:0000573
Papers: Single-nuclei RNA-seq on human retinal tissue provides improved transcriptome profiling. Nature communications 2019 (PMID 31848347) | Multi-species single-cell transcriptomic analysis of ocular compartment regulons. Nature communications 2021 (PMID 34584087)
